Organism: Mus musculus
Source: miEAA, GO Annotations indirect mature

microRNAs (104):
mmu-let-7b-5p, mmu-miR-101a-3p, mmu-miR-106a-5p, mmu-miR-1187, mmu-miR-1197-3p, mmu-miR-1198-5p, mmu-miR-1199-5p, mmu-miR-122-5p, mmu-miR-1264-3p, mmu-miR-126a-3p, mmu-miR-128-3p, mmu-miR-130a-3p, mmu-miR-136-5p, mmu-miR-139-5p, mmu-miR-140-5p, mmu-miR-142a-3p, mmu-miR-142a-5p, mmu-miR-144-3p, mmu-miR-145a-5p, mmu-miR-146a-5p, mmu-miR-149-5p, mmu-miR-150-5p, mmu-miR-155-5p, mmu-miR-15a-5p, mmu-miR-16-5p,
mmu-miR-17-3p, mmu-miR-17-5p, mmu-miR-181a-5p, mmu-miR-181b-5p, mmu-miR-1896, mmu-miR-190a-5p, mmu-miR-1934-5p, mmu-miR-193b-3p, mmu-miR-1970, mmu-miR-19b-3p, mmu-miR-1b-5p, mmu-miR-200a-3p, mmu-miR-200b-3p, mmu-miR-200c-3p, mmu-miR-20a-5p, mmu-miR-20b-5p, mmu-miR-210-3p, mmu-miR-22-3p, mmu-miR-221-3p, mmu-miR-222-3p, mmu-miR-24-3p, mmu-miR-27a-3p, mmu-miR-27b-3p, mmu-miR-297a-5p, mmu-miR-29b-3p,
mmu-miR-301b-3p, mmu-miR-3097-3p, mmu-miR-30e-5p, mmu-miR-324-3p, mmu-miR-329-3p, mmu-miR-335-3p, mmu-miR-340-5p, mmu-miR-342-3p, mmu-miR-34b-5p, mmu-miR-362-3p, mmu-miR-370-3p, mmu-miR-377-3p, mmu-miR-381-3p, mmu-miR-3968, mmu-miR-425-5p, mmu-miR-429-3p, mmu-miR-431-5p, mmu-miR-466a-5p, mmu-miR-466b-3p, mmu-miR-466c-3p, mmu-miR-466d-5p, mmu-miR-466e-5p, mmu-miR-466f-3p, mmu-miR-466h-3p, mmu-miR-466i-3p,
mmu-miR-466i-5p, mmu-miR-466k, mmu-miR-466l-5p, mmu-miR-466m-3p, mmu-miR-466o-3p, mmu-miR-466p-3p, mmu-miR-466p-5p, mmu-miR-499-5p, mmu-miR-501-5p, mmu-miR-503-5p, mmu-miR-5098, mmu-miR-5099, mmu-miR-511-3p, mmu-miR-539-3p, mmu-miR-541-5p, mmu-miR-599, mmu-miR-667-3p, mmu-miR-668-3p, mmu-miR-669e-5p, mmu-miR-673-5p, mmu-miR-694, mmu-miR-713, mmu-miR-717, mmu-miR-743a-3p, mmu-miR-743b-3p,
mmu-miR-7b-5p, mmu-miR-9-5p, mmu-miR-93-5p, mmu-miR-98-5p

microRNA set: growth factor binding (GO:0019838)
